Organism: Homo sapiens
Source: Human Phenotype Ontology gene annotations

Genes with this phenotype in their diseases (1):
- C7 (complement C7): complement component 7 deficiency (OMIM:610102, 9/9)

Phenotype: Decreased circulating complement C7 concentration
Concentration of the complement component C7 in the blood circulation below the lower limit of normal.
Identifier: HP:0033058
Synonyms: Decreased serum complement C7
Parent terms: is a Decreased circulating terminal complement component concentration
